# PTPDC1

Organism: Homo sapiens
Source: miEAA, NPInter mature

microRNAs (37):
hsa-miR-142-3p, hsa-miR-526b-3p, hsa-miR-520f-3p, hsa-miR-520a-3p, hsa-miR-3201, hsa-miR-372-3p, hsa-miR-9-3p, hsa-miR-3185, hsa-miR-532-3p, hsa-miR-1261, hsa-miR-302b-3p, hsa-miR-4312, hsa-miR-1248, hsa-miR-302c-3p, hsa-miR-136-3p, hsa-miR-520c-3p, hsa-miR-4280, hsa-miR-4269, hsa-miR-520d-3p, hsa-miR-520b-3p, hsa-miR-889-3p, hsa-miR-1972, hsa-miR-606, hsa-miR-1252-5p, hsa-miR-302e,
hsa-miR-302d-3p, hsa-miR-223-3p, hsa-miR-586, hsa-miR-4313, hsa-miR-520e-3p, hsa-miR-1264, hsa-miR-373-3p, hsa-miR-641, hsa-miR-205-3p, hsa-miR-147a, hsa-miR-302a-3p, hsa-miR-499a-3p
